ASTRA complex
Homo sapiens, Enrichr library Jensen COMPARTMENTS

Set type: proteins located in a subcellular compartment
Resource: http://compartments.jensenlab.org/

Genes (50):
- ABCB6 (ATP binding cassette subfamily B member 6 (LAN blood group))
- ALB (albumin)
- ALX1 (ALX homeobox 1)
- ATP12A (ATPase H+/K+ transporting non-gastric alpha2 subunit)
- ATP4A (ATPase H+/K+ transporting subunit alpha)
- BLTP1 (bridge-like lipid transfer protein family member 1)
- BRD4 (bromodomain containing 4)
- C1orf210 (chromosome 1 open reading frame 210)
- CD4 (CD4 molecule)
- CLC (Charcot-Leyden crystal galectin)
- CMA1 (chymase 1)
- CMAS (cytidine monophosphate N-acetylneuraminic acid synthetase)
- CNR2 (cannabinoid receptor 2)
- CPT1B (carnitine palmitoyltransferase 1B)
- CSPP1 (centrosome and spindle pole associated protein 1)
- CWC22 (CWC22 spliceosome associated protein)
- CXCL11 (C-X-C motif chemokine ligand 11)
- CYP2C19 (cytochrome P450 family 2 subfamily C member 19)
- DBP (D-box binding PAR bZIP transcription factor)
- DIABLO (diablo IAP-binding mitochondrial protein)
- FDPS (farnesyl diphosphate synthase)
- FLNB (filamin B)
- GAS6 (growth arrest specific 6)
- GFPT1 (glutamine--fructose-6-phosphate transaminase 1)
- GFPT2 (glutamine--fructose-6-phosphate transaminase 2)
- HPSE (heparanase)
- HSD11B2 (hydroxysteroid 11-beta dehydrogenase 2)
- LACTB (lactamase beta)
- MIR155HG (MIR155 host gene)
- MKKS (MKKS centrosomal shuttling protein)
- NOD2 (nucleotide binding oligomerization domain containing 2)
- OCM (oncomodulin)
- OCM2 (oncomodulin 2)
- PALD1 (phosphatase domain containing paladin 1)
- PHF20 (PHD finger protein 20)
- PIK3CG (phosphatidylinositol-4,5-bisphosphate 3-kinase catalytic subunit gamma)
- PLEKHG5 (pleckstrin homology and RhoGEF domain containing G5)
- PML (PML nuclear body scaffold)
- RPL34 (ribosomal protein L34)
- SCX (scleraxis bHLH transcription factor)
- SEMA3G (semaphorin 3G)
- SERPINF2 (serpin family F member 2)
- SLC12A2 (solute carrier family 12 member 2)
- TCHH (trichohyalin)
- TGFBR2 (transforming growth factor beta receptor 2)
- TRARG1 (trafficking regulator of GLUT4 (SLC2A4) 1 (gene/pseudogene))
- TTI1 (TELO2 interacting protein 1)
- TTI2 (TELO2 interacting protein 2)
- UPF3A (UPF3A regulator of nonsense mediated mRNA decay)
- XK (X-linked Kx blood group antigen, Kell and VPS13A binding protein)
